GO term: positive regulation of salicylic acid mediated signaling pathway
Species: Arabidopsis thaliana
Database: Gene Ontology annotations
Description: Any process that activates or increases the frequency, rate or extent of salicylic acid mediated signal transduction.
Identifier: GO:0080151
Synonyms: positive regulation of salicylic acid mediated signalling pathway
Parent terms: is a positive regulation of signal transduction; is a regulation of salicylic acid mediated signaling pathway
Regulates: positively regulates salicylic acid mediated signaling pathway
Aspect: biological process
Evidence codes: IBA biological aspect of ancestor; IEP expression pattern; IGI genetic interaction; IMP mutant phenotype

Genes annotated directly (9):
- AT1G19550 (Glutathione S-transferase family protein): involved in, IBA
- AAT1 (amino acid transporter 1): involved in, IMP PMID:24895758
- PAD4 (alpha/beta-Hydrolases superfamily protein): involved in, IGI with MPK4 PMID:16813576
- NUDT6 (nudix hydrolase homolog 6): acts upstream of or within, IEP PMID:20181750
- RBP-DR1 (RNA-binding protein-defense related 1): acts upstream of or within, IMP PMID:20636102
- DHAR2 (dehydroascorbate reductase 2): acts upstream of or within, IGI with DHAR1, DHAR2, CAT2, DHAR3 PMID:28381499 | involved in, IBA
- DHAR1 (dehydroascorbate reductase): acts upstream of or within, IGI with DHAR1, DHAR2, CAT2, DHAR3 PMID:28381499 | involved in, IBA
- AT5G36270 (miscRNA): involved in, IBA
- WRKY70 (WRKY DNA-binding protein 70): involved in, IMP PMID:14742872
